GO term: beta-fructofuranosidase activity
Species: Arabidopsis thaliana
Database: Gene Ontology annotations
Description: Catalysis of the reaction: a fructofuranosylated fructofuranosyl acceptor + H2O = a non fructofuranosylated fructofuranosyl acceptor + a beta-D-fructofuranoside.
Identifier: GO:0004564
Synonyms: beta-D-fructofuranoside fructohydrolase activity
Parent terms: is a hydrolase activity, hydrolyzing O-glycosyl compounds
Child terms with annotated genes: sucrose alpha-glucosidase activity (11)
Aspect: molecular function
Evidence codes: EXP inferred from experiment; IBA biological aspect of ancestor; IDA direct assay; IEA electronic annotation; IGI genetic interaction; IMP mutant phenotype; ISS sequence or structural similarity

Genes annotated directly (13):
- AT1G62660 (Glycosyl hydrolases family 32 protein): enables, IEA
- cwINV4 (cell wall invertase 4): enables, IEA
- INV-E (alkaline/neutral invertase): enables, EXP PMID:20304912; IEA
- A/N-InvC (Plant neutral invertase family protein): enables, EXP PMID:23135328; IEA
- CWINV5 (cell wall invertase 5): enables, IEA; IBA
- A/N-InvA (Plant neutral invertase family protein): enables, EXP PMID:21441406; IEA
- FRUCT5 (beta-fructofuranosidase 5): enables, IBA
- CINV2 (cytosolic invertase 2): enables, IGI with CINV1 PMID:19470642; IEA
- ATBETAFRUCT4 (Glycosyl hydrolases family 32 protein): enables, IEA; ISS PMID:9332372
- ATBFRUCT1 (Glycosyl hydrolases family 32 protein): enables, IMP PMID:16339783; IMP PMID:28066461; IEA; IBA
- cwINV6 (6-&1-fructan exohydrolase): enables, IBA
- CWINV2 (cell wall invertase 2): enables, IEA
- CINV1 (cytosolic invertase 1): enables, IDA PMID:17220200; EXP PMID:21441406; IEA

Genes annotated directly: enables, IEA; ISS (4):
INVH A/N-InvF A/N-InvD A/N-InvB
